Organism: Rattus norvegicus
Source: miEAA, GO Annotations indirect mature

microRNAs (8):
- rno-miR-34a-5p
- rno-miR-26b-5p
- rno-miR-200a-3p
- rno-miR-338-3p
- rno-miR-29a-3p
- rno-miR-16-5p
- rno-miR-322-5p
- rno-miR-9a-5p

microRNA set: bicellular tight junction (GO:0005923)
